# alendronate

Organism: Homo sapiens
Source: Harmonizome dataset GeneRIF Biological Term Annotations
Set type: biological term
Association: gene-biological term associations from literature-supported statements describing functions of genes
Measurement: association by literature curation

Genes (8):
CSF1, ESR2, GJA1, LRP5, MMP9, PLG, TNFRSF11B, TNFSF11
